Vascular Calcification
Homo sapiens, Rat Genome Database disease ontology annotations

Deposition of calcium into the blood vessel structures. Excessive calcification of the vessels are associated with ATHEROSCLEROTIC PLAQUES formation particularly after MYOCARDIAL INFARCTION (see MONCKEBERG MEDIAL CALCIFIC SCLEROSIS) and chronic kidney diseases which in turn increase VASCULAR STIFFNESS.

Identifier: DOID:9006332
Synonyms: Vascular Calcifications; Vascular Calcinoses; Vascular Calcinosis
Parent terms: is a calcinosis
Child terms with annotated genes: arterial calcification of infancy (2); Aortic Calcification (11); Singleton Merten Syndrome (2)
Evidence codes: EXP inferred from experiment; IAGP association of genotype and phenotype; IEP expression pattern; ISO sequence orthology

Genes annotated directly (17):
- AGER (advanced glycosylation end-product specific receptor): IEP PMID:21643645; ISO PMID:21099228 | disease progression, ISO PMID:22305260
- CD40 (CD40 molecule): IEP PMID:16494885
- CD40LG (CD40 ligand): IEP PMID:16494885
- CTNNB1 (catenin beta 1): EXP from CTD PMID:23223575
- FGF23 (fibroblast growth factor 23): ISO PMID:30973285
- GPX3 (glutathione peroxidase 3): treatment, ISO PMID:24370590
- KL (klotho): ISO PMID:21115613
- MGP (matrix Gla protein): EXP from CTD PMID:21705322
- MIR133B (microRNA 133b): ISO PMID:30973285
- MIR155 (microRNA 155): ISO PMID:30973285
- MTHFR (methylenetetrahydrofolate reductase): severity, IAGP PMID:21394321
- PLA2G7 (phospholipase A2 group VII): IAGP PMID:22340269
- PTH (parathyroid hormone): ISO PMID:23486515 | disease progression, ISO PMID:22634235
- RUNX2 (RUNX family transcription factor 2): treatment, ISO PMID:31866376
- SMARCA4 (SWI/SNF related BAF chromatin remodeling complex subunit ATPase 4): ISO PMID:30973285
- SPP1 (secreted phosphoprotein 1): ISO PMID:30973285
- TAGLN (transgelin): ISO PMID:30973285

Further genes annotated to more specific terms (12):
- ABCC6 (ATP binding cassette subfamily C member 6)
- AGT (angiotensinogen)
- ATP5F1D (ATP synthase F1 subunit delta)
- ENPP1 (ectonucleotide pyrophosphatase/phosphodiesterase 1)
- GRP (gastrin releasing peptide)
- GSN (gelsolin)
- IFIH1 (interferon induced with helicase C domain 1)
- RIGI (RNA sensor RIG-I)
- SOD1 (superoxide dismutase 1)
- SOD2 (superoxide dismutase 2)
- TRAPPC12 (trafficking protein particle complex subunit 12)
- VKORC1 (vitamin K epoxide reductase complex subunit 1)
